Organism: Homo sapiens
Source: Enrichr library Rummagene transcription factors
Set type: gene sets mined from supplementary tables of open-access papers
Resource: https://rummagene.com/

Genes (792):
A2M, ABCA5, ABCC2, ABCC5, ABCD1, ABHD2, ACSS1, ACYP2, ADAM10, ADAMTS9, ADCY2, ADIPOR2, AFF1, AGPAT1, AGPAT2, AGPAT3, AKAP13, ALDH1A1, ALDH2, ALG11, ALG5, ALG8, ALX1, AMMECR1, ANGPT2,
ANGPTL2, ANKRD13D, ANKRD44, ANO4, ANO5, AP1B1, AP1S2, APH1A, ARHGAP32, ARHGAP6, ARHGEF11, ARL8A, ARMCX2, ARMCX6, ARSB, ARSI, ARVCF, ASAH1, ASRGL1, ATG14, ATM, ATMIN, ATOX1, ATP10A, ATP10B,
ATP1A1, ATP5F1E, ATP5F1EP2, ATP5MC2, ATP5MC3, ATP6V0A1, ATP6V0D2, ATP6V1A, ATP6V1B2, ATP7A, ATP8B2, ATP9B, AUTS2, AVPI1, B3GALNT1, B3GNT2, BACE2, BAK1, BAMBI, BATF, BCAN, BCAS1, BCL2A1, BCL9, BCOR,
BEAN1, BHLHE41, BMI1, BPGM, BPHL, BSDC1, C8orf44-SGK3, CA14, CA5B, CA8, CABLES1, CACNA1A, CAMK1D, CAMTA1, CANX, CAPN3, CARD14, CARMIL1, CASK, CBFA2T2, CBFB, CBL, CBX4, CCDC3, CCND1,
CCS, CD200, CD276, CD36, CD40, CD63, CD9, CDC42SE1, CDK5R1, CDKAL1, CDKN1C, CDKN2A, CDYL, CELF2, CELSR1, CELSR2, CERK, CES1, CES1P1, CGN, CHD7, CHKA, CHL1, CHRNA5, CHST10,
CHST11, CHST2, CILK1, CLASP1, CLCN3, CLCN5, CLSTN1, CLYBL, CNNM3, CNP, CNST, CNTN1, COBL, COL7A1, COL9A3, COMMD3-BMI1, COPS7A, CORO7, COX5A, COX7A2L, CPA2, CPE, CPEB1, CPM, CPN1,
CPT1A, CRABP1, CRYGS, CTBP2, CTCFL, CTNNB1, CTSB, CTSK, CTTNBP2, CUTA, CXXC5, CYB5R1, CYTH1, CYTL1, DAAM2, DAB2, DAPK1, DAZAP2, DBI, DBNDD1, DCAF4, DCAF4L1, DCAF4L2, DCT, DDT,
DDTL, DDX3X, DENND2B, DENND2D, DGAT2, DHRS11, DICER1, DIP2C, DIPK1A, DIPK1C, DLX5, DLX6, DMKN, DMXL1, DNAJC3, DNMT3A, DPP3, DSP, DSTYK, DTNBP1, DUSP10, DUSP22, DYNC1I1, EDNRB, EEIG1,
EFCAB5, EGLN3, EGR1, EIF4ENIF1, ELF2, ELP3, ENOX1, ENTHD1, ENTREP1, EPB41L3, EPB41L5, EPDR1, ERBB3, ERC1, ERG28, ERGIC3, ESRP1, ESS2, EYA3, FAM124A, FAM168A, FAM20A, FAM43A, FAM53B, FAM81A,
FAM91A1, FBLN1, FBXO7, FBXO9, FCER1G, FCGR2A, FCGR2B, FCGR2C, FCMR, FCRLA, FDXR, FGF9, FHDC1, FHIT, FLCN, FMN1, FNIP2, FOS, FOXD3, FOXF2, FOXO1, FRK, FRMD4B, FURIN, FXYD3,
FXYD6, FXYD6P3, FYCO1, FYN, FZD3, GAB1, GALM, GALNT3, GAS1, GATA4, GATAD2B, GET1, GFOD2, GIPC3, GJB1, GLDC, GLUL, GNA13, GNAL, GNB4, GOLGA7B, GPM6A, GPM6B, GPNMB, GPR137B,
GPR155, GPR19, GPX7, GRAMD4, GREB1, GRN, GSTM4, GTF2A2, HACD1, HADHA, HADHB, HELZ, HERC2, HEXA, HIP1R, HK2, HLX, HMCN1, HMG20B, HMGCR, HMGCS1, HNRNPAB, HOMER2, HSPA12A, HSPB8,
HTATSF1, HTRA1, HYCC2, ID2, ID3, ID4, IDH2, IFFO2, IFT27, IGF1, IGSF11, IGSF3, IGSF8, IL12RB2, IL16, IL17D, IL1R2, ILRUN, IMPA2, INPP4B, IPO13, IPO8, IRF4, IRX6, ISYNA1,
ITGA9, ITPK1, ITPKB, IVNS1ABP, JARID2, JAZF1, KANK1, KAT2B, KCNJ12, KCNJ18, KCTD20, KDM2A, KDM3A, KDM4B, KDR, KIAA0232, KIAA1191, KIFC3, KLHL21, KLHL35, KRAS, KREMEN1, KRT27, LAMA1, LARGE1,
LCLAT1, LCP2, LDLRAD3, LDLRAP1, LGALS3, LGMN, LHX6, LIMK2, LINGO1, LINS1, LIPA, LMAN2, LMBR1L, LMBRD1, LPAR3, LPCAT2, LPIN3, LRMDA, LRP3, LRRC28, LRRC4, LSG1, LYPD1, LYST, MACROD2,
MAF, MAFF, MAGED2, MAGT1, MAP2K6, MAP3K1, MAP4K3, MAP7D2, MAPK1, MAPK10, MAPT, MARCKSL1, MBNL3, MBOAT1, MBP, MC1R, MCAM, MCC, MCF2, MCOLN3, MECR, MED1, MED14, MEF2C, MEGF9,
MERTK, METTL9, MFGE8, MGAT4A, MICAL1, MID1IP1, MID2, MINDY2, MITF, MLANA, MLXIP, MMP14, MMP15, MOCS1, MOCS3, MOSPD2, MPHOSPH8, MPPED2, MPZ, MRAS, MRPS21, MS4A7, MSC, MTF1, MTMR4,
MTUS1, MUL1, MXI1, MYH10, MYLIP, MYO10, MYO16, MYO5A, NAA15, NAGLU, NAP1L5, NAPA, NAPRT, NAV2, NCALD, NCK2, NCKAP5, NCOA5, NDE1, NDN, NDRG2, NEDD9, NFATC2, NFATC3, NFKBIE,
NHSL1, NINL, NKAIN1, NLGN1, NLK, NNT, NOAZFP, NPC2, NPL, NR4A3, NR6A1, NRCAM, NRP2, NUDT4, OAT, OCA2, OLFM1, OLFML2B, OSBPL1A, OSBPL8, OSBPL9, OTUD7B, PACSIN2, PAG1, PAK3,
PAQR8, PARD6G, PAX3, PCGF5, PDCD4, PDE4DIP, PDE9A, PDXDC1, PDXDC2P, PDZRN3, PEAK1, PELI2, PER3, PFKFB2, PGM1, PGM2L1, PHACTR1, PHETA2, PHLDA3, PIK3C2B, PIK3R1, PIK3R3, PINX1, PJA1, PLA1A,
PLAAT3, PLEKHA5, PLEKHH1, PLEKHO2, PLP1, PLXNA1, PLXNA2, PLXNC1, PNPLA3, POLDIP3, POLRMT, POMP, POPDC1, POR, PPARGC1A, PPFIA1, PPFIBP2, PPM1H, PPM1K, PPP1CA, PPP1R3B, PPP2R5A, PPT2, PRDM2, PRDX4,
PREX1, PRKAR1A, PRKCB, PRKCZ, PRPF39, PRRC1, PRRG1, PSKH1, PSMA7, PSMB4, PTGR3, PTPDC1, PTPN9, PTPRS, PWWP2B, PXK, PYCARD, QKI, QPCT, QPRT, RAB27A, RAB32, RAB38, RAB5B, RAB9A,
RAP1GAP, RASGRF1, RBM11, RBM38, RBPMS2, RC3H1, RCAN3, RCC2, RCE1, RCOR1, RDH13, RELT, RERE, REV1, RGS1, RGS10, RHEBL1, RHOBTB1, RHOBTB2, RHOQ, RIMKLB, RIMOC1, RIPK4, RLBP1, RNASEL,
RNF115, RNF144B, RNF157, RNF24, ROPN1, ROPN1B, RPH3A, RPRD1A, RPS27L, RPS6KA2, RPS6KA5, RRAGC, RRAGD, RRBP1, RREB1, RTF1, RTP4, RUNX3, RXRG, SAMD5, SAP30, SASH1, SAT1, SCARB2, SCML4,
SCPEP1, SDC3, SEC11C, SELENOW, SEMA5A, SEMA6A, SEMA6D, SERF2, SERINC5, SERPINI1, SESN1, SGCD, SGK1, SGK3, SGSM3, SHC4, SHF, SHROOM4, SIK1, SIK3, SIPA1L2, SIRPA, SKIC3, SLAIN1, SLAMF7,
SLC12A2, SLC12A5, SLC12A7, SLC16A10, SLC1A4, SLC23A2, SLC24A5, SLC25A23, SLC25A4, SLC25A43, SLC25A44, SLC30A10, SLC30A9, SLC39A6, SLC4A4, SLC7A2, SLC7A5, SLC7A6OS, SLCO3A1, SMARCB1, SNAI2, SNCA, SNN, SNRK, SNRNP48,
SNX10, SNX12, SNX30, SNX4, SOBP, SORT1, SOX10, SOX13, SOX2, SOX4, SPAG9, SPECC1L, SPSB1, SQLE, SRPX, ST3GAL4, ST3GAL6, ST6GALNAC2, STK32A, STON1, STON1-GTF2A1L, STX7, STXBP1, STXBP5, STXBP6,
SYNE2, SYNGR1, SYP, SYT11, TAB3, TAFA5, TAMALIN, TBC1D7, TBCA, TBX2, TCEA2, TCF25, TCF7L1, TCHH, TDRD7, TET1, TFAP2A, TFCP2L1, TFEB, THAP11, TIMP2, TKTL1, TLE3, TLE6, TM7SF3,
TMCC2, TMED10, TMEM117, TMEM164, TMEM184B, TMEM219, TMEM50B, TMEM51, TMEM87A, TMEM94, TMEM98, TMTC2, TNFSF12, TNFSF12-TNFSF13, TNRC6B, TNS1, TOB1, TOLLIP, TOMM22, TPCN2, TPD52, TPPP, TRAF3IP2, TRIB1, TRIB2,
TRIM2, TRPM1, TRPM3, TSC22D3, TSHZ1, TSPAN7, TSPO, TTC39A, TTLL12, TTYH2, TUBB2A, TULP4, TYR, UBB, UBE2L3, UBE2L5, UBE2O, UBE2QL1, UBL3, ULK4, UNC119, UQCR10, USF2, USP27X, USP44,
USP9X, VANGL2, VEPH1, VPS35, VPS37B, VPS41, VWA1, VWA5A, VXN, WARS1, WDFY1, WDR81, WDR91, WDTC1, WHRN, WIPI1, WNK1, WNK2, WNK3, WSB2, XYLB, YTHDC2, YTHDF1, YWHAZ, ZC3H12C,
ZDHHC14, ZEB2, ZHX1, ZMAT5, ZMPSTE24, ZNF235, ZNF24, ZNF362, ZNF503, ZNF652, ZNF704, ZNF706, ZNG1A, ZNG1B, ZNG1C, ZNG1E, ZNG1F

Set: PMC9314667-Table 1.xlsx-Regulons-IRF4 IRF4
Study: PMC9314667
